# Vascular Occlusion

Organism: Homo sapiens
Source: Harmonizome dataset DisGeNET Gene-Disease Associations
Set type: disease
Association: gene-disease associations curated from genetic association studies
Measurement: genetic association by data aggregation from genome-wide association and other genetic association studies

Genes (30):
CCL2 CTNNB1 SCD SELP PPBP VEGFA FZD9 THBS1 EDN1 TYMS PROC CRP HK2 EPO P4HB PIK3CG PLAU IGF1 SPIN1 TNF FLT1 BMPR2 GDNF PLAT MTHFR
MIP PPARGC1A PGF SERPINE1 TGFB3

Link: https://www.disgenet.org/browser/0/1/0/C1096458
